Organism: Homo sapiens
Source: DISEASES (Jensen lab), knowledge channel; confidence from 1 to 5

Genes annotated directly (1):
- NOG (noggin): confidence 5, MedlinePlus

Term: tarsal-carpal coalition syndrome
A dysostosis that is characterized by fusion of the carpals, tarsals, and phalanges, short first metacarpals causing brachydactyly; and humeroradial fusion.
Identifier: DOID:0050789
Synonyms: NOG-related symphalangism spectrum disorder; TCC
Parent terms: is a autosomal dominant disease; is a syndactyly; is a synostosis; is a ankylosis; is a auditory system disease; is a Congenital Foot Deformities; is a Congenital Hand Deformities; is a hyperopia
